Organism: Caenorhabditis elegans
Source: Gene Ontology annotations
Aspect: cellular component
Evidence codes: IBA biological aspect of ancestor

Genes annotated directly (3):
- bec-1 (Beclin homolog): part of, IBA
- vps-15 (non-specific serine/threonine protein kinase): part of, IBA
- vps-34: part of, IBA

GO term: phosphatidylinositol 3-kinase complex, class III, type I
A class III phosphatidylinositol 3-kinase complex that is involved in autophagy. In budding yeast, this complex consists of Vps30p, Vps34p, Apg14p and Vps15p.
Identifier: GO:0034271
Synonyms: autophagy-specific phosphatidylinositol 3-kinase (PtdIns3K) complex
Parent terms: is a phosphatidylinositol 3-kinase complex, class III
